CHEMBL275067
Homo sapiens, Probes & Drugs

Targets (4):
- MC5R (melanocortin 5 receptor): cellular pActivity 5.41
- MC3R (melanocortin 3 receptor): cellular pActivity 5.66
- MC4R (melanocortin 4 receptor): cellular pActivity 7.64
- MC1R (melanocortin 1 receptor): biochemical pActivity 8.29; cellular pActivity 9.46
